hereditary diffuse gastric cancer
Homo sapiens, DISEASES (Jensen lab), knowledge channel; confidence from 1 to 5

A diffuse gastric cancer that is characterized by characterized by the development of diffuse (signet ring cell) gastric cancer at a young age, associated with germline heterozygous mutations of CDH1, MAP3K6 and CTNNA1 genes.

Identifier: DOID:0080764
Synonyms: CDH1-RELATED DIFFUSE GASTRIC AND LOBULAR BREAST CANCER SYNDROME; DGLBC; DIFFUSE GASTRIC AND LOBULAR BREAST CANCER SYNDROME; familial diffuse gastric cancer; GASTRIC CANCER, FAMILIAL DIFFUSE BREAST CANCER, LOBULAR; HDGC
Parent terms: is a autosomal dominant disease; is a diffuse gastric cancer

Genes annotated directly (2):
- CDH1 (cadherin 1): confidence 5, MedlinePlus
- CTNNA1 (catenin alpha 1): confidence 5, MedlinePlus
